Organism: Homo sapiens
Source: miEAA, NPInter mature

microRNAs (3):
hsa-miR-144-3p hsa-miR-34c-5p hsa-miR-106a-3p

microRNA set: RP4-697P8.3
